cell surface receptor protein tyrosine kinase signaling pathway
Sus scrofa, Gene Ontology annotations

The series of molecular signals initiated by an extracellular ligand binding to a receptor on the surface of the target cell where the receptor possesses tyrosine kinase activity, and ending with the regulation of a downstream cellular process, e.g. transcription.

Identifier: GO:0007169
Synonyms: transmembrane receptor protein tyrosine kinase signalling pathway
Parent terms: is a enzyme-linked receptor protein signaling pathway
Child terms with annotated genes: insulin receptor signaling pathway (35); fibroblast growth factor receptor signaling pathway (34); brain-derived neurotrophic factor receptor signaling pathway (2); glial cell-derived neurotrophic factor receptor signaling pathway (10); collagen-activated tyrosine kinase receptor signaling pathway (5); vascular endothelial growth factor signaling pathway (18); Kit signaling pathway (2); ERBB signaling pathway (45); platelet-derived growth factor receptor signaling pathway (15); insulin-like growth factor receptor signaling pathway (14); vascular endothelial growth factor receptor signaling pathway (18); neurotrophin TRK receptor signaling pathway (5); hepatocyte growth factor receptor signaling pathway (4); ephrin receptor signaling pathway (29); Tie signaling pathway (3); growth hormone receptor signaling pathway (14)
Aspect: biological process
Evidence codes: IBA biological aspect of ancestor; IEA electronic annotation

Genes annotated directly (2):
- BCAR1 (BCAR1 scaffold protein, Cas family member): involved in, IBA; IEA
- CSF1R (colony stimulating factor 1 receptor): involved in, IBA; IEA

Genes annotated directly: involved in, IBA (34):
- ANGPTL1 (angiopoietin like 1)
- AXL (AXL receptor tyrosine kinase)
- BDNF (brain derived neurotrophic factor)
- BLK (BLK proto-oncogene, Src family tyrosine kinase)
- BLNK (B cell linker)
- CASS4 (Cas scaffold protein family member 4)
- CLNK (cytokine dependent hematopoietic cell linker)
- DOK5 (docking protein 5)
- FGR (FGR proto-oncogene, Src family tyrosine kinase)
- FRK (fyn related Src family tyrosine kinase)
- FYN (FYN proto-oncogene, Src family tyrosine kinase)
- HCK (HCK proto-oncogene, Src family tyrosine kinase)
- LCK (LCK proto-oncogene, Src family tyrosine kinase)
- LCP2 (lymphocyte cytosolic protein 2)
- MERTK (MER proto-oncogene, tyrosine kinase)
- MST1R (macrophage stimulating 1 receptor)
- MUSK (muscle associated receptor tyrosine kinase)
- NEDD9 (neural precursor cell expressed, developmentally down-regulated 9)
- NGF (nerve growth factor)
- NTF3 (neurotrophin 3)
- NTF4 (neurotrophin 4)
- PTK6 (protein tyrosine kinase 6)
- RET (ret proto-oncogene)
- RYK (receptor like tyrosine kinase)
- SAMD10 (sterile alpha motif domain containing 10)
- SAMD12 (sterile alpha motif domain containing 12)
- SHC2 (SHC adaptor protein 2)
- SHC3 (SHC adaptor protein 3)
- SHC4 (SHC adaptor protein 4)
- SRMS (src-related kinase lacking C-terminal regulatory tyrosine and N-terminal myristylation sites)
- STAP1 (signal transducing adaptor family member 1)
- TIE1 (tyrosine kinase with immunoglobulin like and EGF like domains 1)
- TYRO3 (TYRO3 protein tyrosine kinase)
- YES1 (YES proto-oncogene 1, Src family tyrosine kinase)

Genes annotated directly: involved in, IEA (33):
- ALKAL1 (ALK and LTK ligand 1)
- ALKAL2 (ALK and LTK ligand 2)
- CDC25C (cell division cycle 25C)
- CSF1 (colony stimulating factor 1)
- DDR1 (discoidin domain receptor tyrosine kinase 1)
- DOK2 (docking protein 2)
- EGFR (epidermal growth factor receptor)
- EPHA10 (EPH receptor A10)
- EPHA3 (EPH receptor A3)
- EPHA4 (EPH receptor A4)
- EPHA5 (EPH receptor A5)
- EPHA6 (EPH receptor A6)
- EPHA7 (EPH receptor A7)
- EPHB1 (EPH receptor B1)
- EPHB2 (EPH receptor B2)
- EPHB3 (EPH receptor B3)
- EPHB4 (EPH receptor B4)
- EPHB6 (EPH receptor B6)
- ERBB2 (erb-b2 receptor tyrosine kinase 2)
- ERBB3 (erb-b2 receptor tyrosine kinase 3)
- ERBB4 (erb-b2 receptor tyrosine kinase 4)
- FLT1 (fms related receptor tyrosine kinase 1)
- FLT4 (fms related receptor tyrosine kinase 4)
- GAB2 (GRB2 associated binding protein 2)
- IGF1R (insulin like growth factor 1 receptor)
- INSR (insulin receptor)
- INSRR (insulin receptor related receptor)
- KIT (KIT proto-oncogene, receptor tyrosine kinase)
- PTK2B (protein tyrosine kinase 2 beta)
- PTPRT (protein tyrosine phosphatase receptor type T)
- SH2B2 (SH2B adaptor protein 2)
- SH2B3 (SH2B adaptor protein 3)
- TRADD (TNFRSF1A associated via death domain)

Genes annotated directly: involved in, IEA; IBA (16):
A0A5G2RBJ3 DDR2 EPHA1 EPHA2 EPHA8 FLT3 KDR MET NTRK1 NTRK2 NTRK3 PDGFRA PDGFRB ROR2 ROS1 TEK

Shown not to apply (1):
- ROR1 (receptor tyrosine kinase like orphan receptor 1): involved in, IBA

Further genes annotated to more specific terms (180):
MTCL2, JAK1, FGFRL1, SRC, RAB14, FGF18, ANGPT1, PLCG1, IRS4, PGF, TRIM71, FGF16, GH1, VEGFB, BTC, LOC100620339, PTPN11, NFATC4, GRB14, GABPA, PDGFD, PTPRJ, SLC31A1, RAF1, FGFR2,
GHR, FOXO1, SOCS7, FOXC1, HGF, NRTN, SHC1, FGF5, ZFYVE27, FGF22, MAP2K1, FLRT3, IQGAP1, EFNB2, ADAM17, HSPB1, FGF20, PTPRR, MAPKAPK2, AKT3, COL4A6, FGF23, NRP1, NRG4, ANKS1A,
ABL1, DGKQ, GAB1, GIGYF2, PDK2, PLAT, AKT2, CTNNB1, HBEGF, HDAC6, EFNA3, FOXC2, ADRA2C, CLEC14A, IRS3, INS, FGFR1, PIK3CD, FGF2, PRKD2, UBASH3B, AKT1S1, VEGFC, ARTN, PDPK1,
VEGFA, NCK1, SOCS5, JAK2, IRS1, NRG3, STXBP4, GRB10, PLCE1, KIF16B, AREG, TGFA, SULF1, ANGPT2, A1BG, ABL2, CAV2, GFRA4, RELA, EPGN, EFNA2, EFNA5, PDGFC, EGF, CHRD,
VEGFD, PTPN1, FLRT2, SOCS2, PRICKLE1, FGFR4, FGF17, HAP1, PDGFRL, NUS1, EFNA1, GIGYF1, CPNE3, RARRES2, IGF1, FGF1, LOX, ADRA2A, SULF2, VIL1, MVP, FOXO4, FGF7, FRS3, CHURC1,
LOC100620540, PSPN, FGF3, A0A8W4FK06, STAT5B, EFNB1, GFRA2, FGF9, IRS2, DNAI1, SHCBP1, RASA1, FGF10, PIK3R2, C2CD5, TYK2, CHN1, MYO1C, DAB2IP, SOX9, FGFR3, KL, NPR2, MUC20, GAREM1,
A0A286ZJU7, GDNF, PIK3R3, FLRT1, SACK1A, STAT5A, GPLD1, FGF4, CDK5R1, EFNA4, PDK4, COL4A2, JAK3, FGF19, PDGFB, EREG, STAT3, SOS2, GSK3A, FGF6, NRP2, APC, MAPK3, MAPK14, FER,
BCAR3, EFEMP1, CRK, MAP2K5, PIK3R1
